Organism: Homo sapiens
Source: Harmonizome dataset GAD Gene-Disease Associations
Set type: disease
Association: gene-disease associations curated from genetic association studies
Measurement: genetic association by data aggregation from genome-wide association and other genetic association studies

Genes (8):
- ZFHX3 (zinc finger homeobox 3)
- MET (MET proto-oncogene, receptor tyrosine kinase)
- ACP5 (acid phosphatase 5, tartrate resistant)
- JARID2 (jumonji and AT-rich interaction domain containing 2)
- C1GALT1 (core 1 synthase, glycoprotein-N-acetylgalactosamine 3-beta-galactosyltransferase 1)
- CENPC (centromere protein C)
- CBLN2 (cerebellin 2 precursor)
- NLRP11 (NLR family pyrin domain containing 11)

Gene set: multiple sclerosis (severity)
disease cluster belonging to disease group immune (Genetic Association Database)
